AZD1208
Homo sapiens, Probes & Drugs

Targets (12):
- BCL2 (BCL2 apoptosis regulator): biochemical pActivity 7.1
- CAMK4 (calcium/calmodulin dependent protein kinase IV): biochemical pActivity 6.44
- CDK7 (cyclin dependent kinase 7): biochemical pActivity 7.42
- CSNK2A2 (casein kinase 2 alpha 2): biochemical pActivity 5.52
- DAPK1 (death associated protein kinase 1): biochemical pActivity 6.38
- HIPK3 (homeodomain interacting protein kinase 3): biochemical pActivity 6.32
- MAPK15 (mitogen-activated protein kinase 15): biochemical pActivity 8.3
- PIM1 (Pim-1 proto-oncogene, serine/threonine kinase): inhibitor; biochemical pActivity 10.77; cellular pActivity 8.0
- PIM2 (Pim-2 proto-oncogene, serine/threonine kinase): inhibitor; biochemical pActivity 9.8; cellular pActivity 6.82
- PIM3 (Pim-3 proto-oncogene, serine/threonine kinase): inhibitor; biochemical pActivity 9.64; cellular pActivity 6.99
- PNPLA2 (patatin like domain 2, triacylglycerol lipase): cellular pActivity 10.77
- STK17B (serine/threonine kinase 17b): biochemical pActivity 6.03
